Organism: Mus musculus
Source: miEAA, GO Annotations indirect mature

microRNAs (23):
- mmu-miR-1187
- mmu-miR-185-5p
- mmu-miR-24-3p
- mmu-miR-297a-5p
- mmu-miR-3110-3p
- mmu-miR-3473a
- mmu-miR-466a-5p
- mmu-miR-466d-5p
- mmu-miR-466e-5p
- mmu-miR-466f-3p
- mmu-miR-466h-5p
- mmu-miR-466i-5p
- mmu-miR-466j
- mmu-miR-466k
- mmu-miR-466l-5p
- mmu-miR-466m-5p
- mmu-miR-466n-5p
- mmu-miR-466p-5p
- mmu-miR-466q
- mmu-miR-467f
- mmu-miR-669c-3p
- mmu-miR-669m-5p
- mmu-miR-882

microRNA set: positive regulation of norepinephrine secretion (GO:0010701)
